Transcription factor: SPZ1 (spermatogenic leucine zipper 1)
Species: Homo sapiens
Database: ChEA3 tissue library, skin
Content: genes co-expressed with the factor in samples of this tissue

Co-expressed genes (300):
CYLC1 SRRM1P2 MTND5P17 RP11-241F15.3 SLC10A5P1 AC019178.3 AC008565.1 HTN3 LRRC53 TRIM53BP SEC63P2 DDX4 MTND5P31 PACRGL OR4A14P RP11-287F9.1 MTND6P5 TDRD15 XKR3 CYLC2 RP11-526A4.1 SGO1P1 MTND5P24 RP11-338N12.1 MTND5P7
MTND5P33 SLC7A13 TOPAZ1 RP11-769N22.2 CBLN4 RP11-304C16.3 MTND6P17 ADGRG4 RP3-474G15.1 GRAMD4P3 GABRG1 MTND6P19 RP11-225N10.3 RPS4XP5 WFDC11 RP11-478B9.2 TBC1D32 LRTM3 RP4-566D2.1 MTND5P35 RP11-1217F2.17 MTND2P5 TLK1P1 RP6-22P16.1 RP11-1217F2.22
ATP5F1AP10 MTCO2P18 AP002962.1 RP11-430C1.2 OR2AL1P ANKRD36BP2 YIPF7 MTND6P16 RP11-1267H10.4 ZNF840P KCNE4 MTND2P33 MTND6P13 MTND6P9 ANKRD20A10P ARHGAP15 GABRR3 HTN1 MTCO2P3 CTB-95D12.1 MAGEB4 SLC35G3 AC016561.1 FMO11P TBC1D8B
RPF2P2 MTCO3P4 MTND2P25 RP11-618I10.1 TRIM22 RP11-273P3.1 IQCF3 TMEM212 MTND6P11 OR6C71P PAICSP7 ZSCAN30 MBL2 AC013470.6 RP11-560L11.1 TRAPPC3L RP11-749H20.3 MTND2P4 ISCA1P2 OR6C76 CMB9-14B22.1 LRRC72 NF1P1 OR4A18P RP11-963H1.1
RP3-399J4.4 MTND4P28 RP1-232L22__A.1 RP11-738O11.9 MTATP6P18 RP11-108N13.1 GTF3AP6 ZPBP OR52E7P C18orf63 BRDTP1 RP11-84O12.3 VN1R110P CYP46A1 TERF1P2 KCNV1 CYP2C61P SMIM21 MTCO3P39 BCAS2P3 NXNL2 CCDC34P1 RPL12P22 OR4A48P BMI1P1
HTR1F CCDC169 SCD5 RP11-132E11.4 TRIM49D1 RPL6P8 AC009091.1 MTCO3P10 ADAM2 MTND2P18 FCRL5 RP5-837O21.2 RP11-3D23.1 DCAF4L2 KLHL1 ZDHHC15 BCO2 AL672296.1 OR5H2 GTF2IP2 MTND6P10 SLFN12L MTND6P12 F13B MTCO2P7
OR5BN1P CTD-2335L22.6 ASTN2 RP11-231I13.2 HMGB3P5 TMEM182 MGAT4D PNPT1P2 RP11-81B23.1 CFTRP3 AGGF1P5 MTCYBP9 VN1R92P SPP2 STARD8 OOSP1 RP11-10F11.3 SULT1B1 RP3-521E19.3 MTND4P31 RP1-60G11.1 MTND4P18 UGT2B27P OR5H8 GRAMD4P7
RP11-279E1.1 POTEM OR4G1P FMR1NB ASB4 RP11-234B24.5 LINC03043 BX682235.1 OR11A1 REXO1L1P NEDD4 TERF1P3 SLC17A6 HORMAD2 IZUMO3 RP11-715F3.1 PPP1R2B LDHAL6CP SEMG1 OTOR SKINT1L AC113618.2 RP11-301G19.2 PHOX2B RP11-325P15.2
XXYAC-YM21GA2.1 CSMD3 GARIN3P1 RP11-674I16.2 RP11-521F1.1 SLC16A2 AL022344.2 NF1P2 MIPOL1 SOD2 MTND6P8 MTND5P16 RP11-1325J9.1 HNRNPH3P1 RP11-61D1.3 TRIM49B CCDC122 SLC25A31 RP11-399D15.1 MTND2P19 MTND5P9 XRCC2 MTND5P6 BLOC1S6 OR4G3P
CLEC4D SLC17A1 SPAM1 SRRM1P3 RP11-1030E3.2 C1orf185 RP11-72M10.5 RP11-782E2.2 RP11-213G2.5 RP11-342F21.1 MTND4P5 RP11-557C9.1 RP11-22C8.1 PAQR9 RP11-453D21.1 CENPUP1 ELL2P2 CSN1S2AP RP11-950K24.2 RPL23AP31 AGGF1P10 MTCO3P45 LHX8 MTND2P13 TECRL
ABO VN1R31P RP11-1152B5.1 RP13-157F18.2 RP1-107N3.1 FRK MTND6P14 KPNA5 CFAP69 OR5H3P RP11-144M17.1 CABS1 RP11-497J7.4 AP000797.2 RP11-782K4.1 OTC NR1H5P RP11-23F23.3 RP11-104D21.2 NOP56P2 ADCYAP1 WDR95P VN1R90P CCDC144A ASB17
RPS6P21 HNRNPRP2 MTND4LP2 POTEC INTU RP11-605P22.1 RP11-451M19.2 TEX47 OR5H1 MTND2P22 BTBD7P2 CIR1P3 RP11-68D16.2 FSIP2 TRIM64B CXorf66 RP11-500M10.1 MYLK3 MTND6P15 SGO1P2 ANKRD18EP MTND6P2 ZNF480 LTV1P1 ATP9B
